Organism: Homo sapiens
Source: DisGeNET, all sources
Class: Finding

Score 0.1 to 0.3 (9):
- DYRK1A (dual specificity tyrosine phosphorylation regulated kinase 1A)
- IGF1 (insulin like growth factor 1)
- TBCE (tubulin folding cofactor E)
- EMG1 (EMG1 N1-specific pseudouridine methyltransferase)
- POLR3A (RNA polymerase III subunit A)
- COG4 (component of oligomeric golgi complex 4)
- EXOSC3 (exosome component 3)
- NIN (ninein)
- ESCO2 (establishment of sister chromatid cohesion N-acetyltransferase 2)

Disease: Severe intrauterine growth retardation
UMLS: C1855843
